Organism: Homo sapiens
Source: Harmonizome dataset PFOCR Pathway Figure Associations 2023
Set type: pathway

Genes (7):
- IRF3 (interferon regulatory factor 3)
- MYD88 (MYD88 innate immune signal transduction adaptor)
- STAT1 (signal transducer and activator of transcription 1)
- TLR4 (toll like receptor 4)
- TNF (tumor necrosis factor)
- TRAF3 (TNF receptor associated factor 3)
- TRAF6 (TNF receptor associated factor 6)

Gene set: PMC3212439__F5
Immunoproteasomes Regulate Lps-Induced Trif/Tram Signaling Pathway in Murine Macrophages (Pathway Figure Optical Character Recognition, )
Study: PMC3212439
Link: https://pfocr.wikipathways.org/figures/PMC3212439__F5.html
